# T helper cells

Organism: Mus musculus
Source: PanglaoDB
Organ: Immune system
Germ layer: Mesoderm

Canonical markers (26):
- Ahr (aryl-hydrocarbon receptor)
- Ccr5 (C-C motif chemokine receptor 5)
- Ccr8 (C-C motif chemokine receptor 8)
- Cd3g (CD3 antigen, gamma polypeptide)
- Cd4 (CD4 antigen)
- Cd40lg (CD40 ligand)
- Cxcr4 (C-X-C motif chemokine receptor 4)
- Foxp3 (forkhead box P3)
- Gata3 (GATA binding protein 3)
- Hpgds (hematopoietic prostaglandin D synthase)
- Ifng (interferon gamma)
- Il13 (interleukin 13)
- Il17a (interleukin 17A)
- Il17f (interleukin 17F)
- Il17rb (interleukin 17 receptor B)
- Il22 (interleukin 22)
- Il4 (interleukin 4)
- Il4ra (interleukin 4 receptor, alpha)
- Il5 (interleukin 5)
- Nfatc2 (nuclear factor of activated T cells, cytoplasmic, calcineurin dependent 2)
- Nfkb1 (nuclear factor of kappa light polypeptide gene enhancer in B cells 1, p105)
- Nr3c1 (nuclear receptor subfamily 3, group C, member 1)
- Pparg (peroxisome proliferator activated receptor gamma)
- Ptgdr2 (prostaglandin D2 receptor 2)
- Tbx21 (T-box 21)
- Tnfrsf4 (tumor necrosis factor receptor superfamily, member 4)

Other markers (35):
Ccr4, Csf2, Irf4, Stat6, Rorc, Rora, Klrd1, Havcr2, Il1r2, Il18r1, Il2, Ccr10, Cd2, Ccr1, Lta, Ccr7, Cd5, Ltbr, Klrb1, Il21, Ccr3, Il6, Il1rl1, Cd28, Il9,
Cd3d, Cd38, Cxcr3, Il10, Icos, Havcr1, Dpp4, Ccr6, Tnfsf11, Tnf
